Organism: Mus musculus
Source: Gene Ontology annotations
Aspect: molecular function
Evidence codes: IBA biological aspect of ancestor; IEA electronic annotation; ISO sequence orthology; ISS sequence or structural similarity

Genes annotated directly (1):
- Fggy (FGGY carbohydrate kinase domain containing): enables, IEA; ISS; IBA; ISO

GO term: D-ribulokinase activity
Catalysis of the reaction: ATP + D-ribulose = ADP + D-ribulose 5-phosphate.
Identifier: GO:0019150
Parent terms: is a phosphotransferase activity, alcohol group as acceptor; is a carbohydrate kinase activity
